Organism: Homo sapiens
Source: Harmonizome dataset Klijn et al., Nat. Biotechnol., 2015 Cell Line Gene Mutation Profiles
Set type: cell line
Association: gene-cell line associations by mutation of gene in cell line
Measurement: single nucleotide polymorphism by microarray

Genes (112):
SYNE2, DUOX1, DRAM2, TMED5, PUS7, IDUA, KEAP1, NDC1, LRP12, MAP3K2, PRRC2C, ACSF2, TUT4, ABHD13, FGGY, EIF2AK4, WARS2, GADD45B, CSNK1E, ARAF, DONSON, SETD3, SLC7A5, FH, CCNDBP1,
EGFR, CACNB3, CIRSR, DLGAP5, NRIP1, TAB2, LRRC42, ERBIN, SVEP1, ACP6, TCF7L2, NUP93, UBTD1, TASOR, DNAJC6, ATP2A3, SECISBP2, FIG4, FAM171A1, ALDH5A1, LPIN1, DIP2A, SHMT2, BOD1L1, CDC5L,
PDE4D, GBA2, TP53, ENO1, CELSR2, USP33, OTUD6B, ALG2, SF1, LAMB3, BCOR, MUS81, UBR4, RAB11FIP3, OBI1, TLK1, IRF3, USP53, MRPS30, CHLSN, CDK5RAP2, VPS52, ZSWIM8, AHI1, ERG,
UPF2, TAOK2, LARP4, TRMT5, KMT2C, DCUN1D4, RIOK2, BCL3, SLC3A1, SAP130, IPO8, ZRANB1, NSD2, KRAS, FKBP10, MIIP, ZNF239, CDCA8, ITGA5, CDC34, WDFY1, SRSF7, BPTF, THADA, RARG,
ZNF543, CREM, INPP4B, GLRX5, LMTK3, BDNF, UBAC1, GNA13, ROCK2, EVI5, STK11, MFSD12

Set: NCI-H1355
